CIPROFLOXACIN
Homo sapiens, Probes & Drugs

Targets (33):
- ALDH1A1 (aldehyde dehydrogenase 1 family member A1): biochemical pActivity 5.0
- CYP1A2 (cytochrome P450 family 1 subfamily A member 2): biochemical pActivity 4.8
- GABRA1 (gamma-aminobutyric acid type A receptor subunit alpha1): biochemical pActivity 5.2
- GABRA2 (gamma-aminobutyric acid type A receptor subunit alpha2): biochemical pActivity 5.2
- GABRA3 (gamma-aminobutyric acid type A receptor subunit alpha3): biochemical pActivity 5.2
- GABRA4 (gamma-aminobutyric acid type A receptor subunit alpha4): biochemical pActivity 5.2
- GABRA5 (gamma-aminobutyric acid type A receptor subunit alpha5): biochemical pActivity 5.2
- GABRA6 (gamma-aminobutyric acid type A receptor subunit alpha6): biochemical pActivity 5.2
- GABRB1 (gamma-aminobutyric acid type A receptor subunit beta1): biochemical pActivity 5.2
- GABRB2 (gamma-aminobutyric acid type A receptor subunit beta2): biochemical pActivity 5.2
- GABRB3 (gamma-aminobutyric acid type A receptor subunit beta3): biochemical pActivity 5.2
- GABRD (gamma-aminobutyric acid type A receptor subunit delta): biochemical pActivity 5.2
- GABRE (gamma-aminobutyric acid type A receptor subunit epsilon): biochemical pActivity 5.2
- GABRG1 (gamma-aminobutyric acid type A receptor subunit gamma1): biochemical pActivity 5.2
- GABRG2 (gamma-aminobutyric acid type A receptor subunit gamma2): biochemical pActivity 5.2
- GABRG3 (gamma-aminobutyric acid type A receptor subunit gamma3): biochemical pActivity 5.2
- GABRP (gamma-aminobutyric acid type A receptor subunit pi): biochemical pActivity 5.2
- GABRQ (gamma-aminobutyric acid type A receptor subunit theta): biochemical pActivity 5.2
- GYRA: inhibitor; biochemical pActivity 6.2; drug target
- GYRB: inhibitor; biochemical pActivity 6.2; drug target
- HPGD (15-hydroxyprostaglandin dehydrogenase): biochemical pActivity 4.85
- HRH3 (histamine receptor H3): biochemical pActivity 9.18
- HSD17B10 (hydroxysteroid 17-beta dehydrogenase 10): biochemical pActivity 4.65
- KCNH2 (potassium voltage-gated channel subfamily H member 2): inhibitor
- KDM4E (lysine demethylase 4E): biochemical pActivity 4.65
- LMNA (lamin A/C): biochemical pActivity 5.25
- MDTK: biochemical pActivity 4.04
- PARC: inhibitor; biochemical pActivity 5.82
- PARE: biochemical pActivity 5.08
- SBMC: biochemical pActivity 6.63
- TMP1: inhibitor
- TOP2A (DNA topoisomerase II alpha): inhibitor
- TOP2B (DNA topoisomerase II beta): cellular pActivity 7.52
